ZNF433 (zinc finger protein 433)
Homo sapiens, ChEA3 tissue library, upper GI

Content: genes co-expressed with the factor in samples of this tissue

Co-expressed genes (300):
RP11-486M3.3, RPS26P3, ATP6V0E2, YIPF7, HMGB1P20, NAA16, MTCO2P19, RPS26P47, NAGS, RP11-83M16.3, RPL21P108, RP11-301M17.1, TEX35, RP11-162A23.5, CMTM2, CXADR, TUT1, RNF135, CYP2C9, ACOT8, SMG9, PREP, CYP4V2, RP11-390K5.1, RP11-211A18.2,
TLK1, SVIP, DNPEP, BTLA, C1D, LRRC9, NCR1, CDK4P1, MASTL, AFG2A, IDH2, DYNLT2, ZNF90, SEPTIN1, NOXO1, FTH1P7, FTH1P20, RP11-448G4.2, ZNF648, MST1L, RP5-994D16.12, TUBD1, RP11-157F20.1, PIP5K1B, ARHGAP42P4,
PHF5A, RP11-26H16.1, UIMC1, CDC14A, TEDDM1, CDRT4, ENOSF1, PNMA3, CCNF, MISO1, NKAPP1, ALKBH8, MTND1P22, RP11-360O19.5, TLCD4, IL12B, AC016712.2, CGB1, ZNF321P, RPL21P135, WASF2, RP13-395E19.4, CCDC183, ATP6V1G1P7, SLC68A2P,
DERL1, CISD3, AC074141.3, SMARCC2, ZDHHC5, ZBTB25, SLC38A4, ZNF607, PAK2, THAP12P9, HADH, ASCC1, CLCN3P1, MESD, AC104451.2, CCDC174, FGF9, CBARP, METTL15P1, FOXQ1, ZNF526, LVRN, RP11-820I16.2, DNAJC19P1, RP11-734E19.1,
RP11-1281K21.1, RP11-241F15.7, HP, RIN3, KCNJ11, PABPC1P7, AC073069.2, TBX21, PHYKPL, QKI, KNOP1P4, CHORDC2P, PABPC1P8, ARHGEF7, SLC35D1, TOLLIP, ZPR1P1, UNGP1, PAPOLB, HOOK2, SLC2A8, RPLP1P6, RP11-460G11.2, CYP20A1, PSMD8,
TPMT, MRPS5, IL10, H3P16, H3-5, DLGAP1, CMTR1, SRPK3, RP11-472I20.5, RP11-309L24.4, GNL1, IRGM, ENKUR, MTRNR2L5, WHRN, FNBP4, NUP62, KCNC2, TMEM41B, LPO, TMEM260, HMGB1P21, MTND1P10, CLCN2, CYLC2,
MANSC1, CTC-539A10.7, AGAP6, PTMAP1, RASGRF1, COPS7A, FMO6P, RPS15, ZNF431, ETFB, RPL18AP3, TMEM74B, ING2, FHDC1, CLP1, LYSET, U47924.6, CFAP119, RP11-475C16.1, RBM3, RP1-217P22.2, SDHAF1, F8A1, CNIH4, INO80D,
MTND4P30, ARMCX7P, RP3-449O17.1, RP11-429P3.2, SH2D3A, CTTNBP2, RP11-296A18.5, MST1P2, BICDL1, YDJC, NAT9, WNT9B, RBM12B, RP1-34L19.1, EIF3EP2, ANAPC7, RP5-961K14.2, ZSCAN1, RP1-228H13.1, GPR4, SH3TC1, ANKRD22, ZNF300P1, SPIN1, THOC1,
FAM193A, RPL21P132, LAMTOR4, RP11-329N22.2, FN3K, ZFPM1, CROCCP2, CLEC7A, ZNF157, FMO9P, CA8, FSAF1, PDE3B, GBA1LP, SULT4A1, RP11-691N7.6, KCTD6, DGKB, BCAT2, STAG3L3, TRIM6, HMGN2P46, RP11-75L1.2, AC145141.1, RP11-744K17.8,
ZNF786, PMCHL2, CWF19L2, TOP6BL, CTD-2651B20.5, RP11-347C12.1, PRKD3, AC008522.1, DNAJB7, ZNF716, NMRAL1, RP11-365H23.1, N4BP2, EPB41L2, ST20-MTHFS, RP11-1415C14.4, RPL9P18, ENTPD3, PEX11A, SLC29A2, IGLON5, CDK5RAP2, RPL21P43, CTA-963H5.5, RP11-501M7.1,
CELA3B, SMARCD1, SLC9A7, TPTE2P6, RPS4XP8, EPHB2, SNX21, TTF2, DOCK10, GDPD1, PGAP1, RMDN1, KIRREL3, RPS5, RRAGB, TCERG1, TIMCC, TIGD2, AC008072.1, SLC39A9, STRC, NSRP1, WAS, NRG4, CTD-2349B8.1,
SASH1, ADA2, NAA25, FAM74A4, ST8SIA2, RP11-632C17__A.1, RNPC3, RPS20P4, SEC14L1P1, CMSS1, RGR, RETREG2, LRRD1, BRAT1, PHOX2B, AC016712.1, TTLL1, SPTSSA, PACC1, UBE2F, DDIAS, ZNF655, SAT1, NPDC1, SHISA4
